STAT1
Homo sapiens, Harmonizome dataset Hub Proteins Protein-Protein Interactions

signal transducer and activator of transcription 1, 91kDa. The protein encoded by this gene is a member of the STAT protein family. In response to cytokines and growth factors, STAT family members are phosphorylated by the receptor associated kinases, and then form homo- or heterodimers that translocate to the cell nucleus where they act as transcription activators. This protein can be activated by various ligands including interferon-alpha, interferon-gamma, EGF, PDGF and IL6. This protein mediates the expression of a variety of genes, which is thought to be important for cell viability in response to different cell stimuli and pathogens. Two alternatively spliced transcript variants encoding distinct isoforms have been described. [provided by RefSeq, Jul 2008] (NCBI Entrez Gene Database, 6772)

Link: http://www.ncbi.nlm.nih.gov/gene/6772
Set type: hub protein
Association: protein-hub protein associations from aggregated protein-protein interaction data
Measurement: association by data aggregation

Genes (130):
BMX, SMAD4, PIAS2, TRIM28, CISH, ELL, EIF2AK2, EP300, TRADD, ACTN4, NUP214, GTF2I, MDK, MBD1, ELP2, JUN, DCTN1, FOXO3, BRCA1, TNFRSF1B, STAT5B, XPO1, CCR5, MTOR, MCM3,
IRF2, PIAS4, IL7R, DUSP3, LZTR1, PIAS1, NUP153, PLAUR, TP73, PTP4A3, SRC, STAT3, MAPK14, IL27RA, FADD, HSP90AB1, CAMK2G, PTPN11, PDGFRA, CREBBP, PRMT1, IFNGR1, VDR, PTK2, PIAS3,
SMARCA4, IRF9, RACK1, CAMK2D, SMURF2, RELA, BPIFB3, FGFR4, JAK2, IL2RB, SUMO4, CXCR4, JAK3, AKT1, KIT, TGFBR1, KDR, MAPK1, MCM5, SPTAN1, RAC1, SYK, ING4, FLT1, TYK2,
IKBKE, PTPN2, KPNA1, SHANK1, GSK3B, RB1CC1, STAT5A, SMURF1, JAK1, BTRC, SPTBN1, UBE2I, HDAC3, IL2RG, CTNNBL1, CSNK2A1, EGFR, GSTK1, ACVR1, MAPK3, ARRB2, RNF11, HSF1, NMI, E2F1,
ADRA1B, PDGFRB, BCL3, FANCC, KPNA6, FOS, LMO2, CSE1L, TNFRSF1A, RPS6KA5, MAPK8, GFAP, ZNF467, TP53, ERBB2, CCR1, LCK, FGFR3, RUFY1, CSF2RB, PRKCD, IFNAR2, HDAC1, ATM, IRF1,
STAT1, STAT2, FYN, EIF1AD, UBE2F
